Organism: Homo sapiens
Source: Orphanet rare diseases and associated genes

Associated genes (1):
- PUM1 (pumilio RNA binding family member 1): disease-causing germline mutation(s), PMID:31422002

Disease: PUM1-related cerebellar ataxia
A rare hereditary ataxia characterized by adult onset of slowly progressive cerebellar degeneration with gait ataxia, dysmetria, dysarthria, and in some cases diplopia. Cognitive functions are normal, and seizures are absent. Magnetic resonance imaging reveals mild atrophy of the cerebellar vermis.
Identifier: ORPHA:642747
Parent terms: is a Autosomal dominant cerebellar ataxia
